Organism: Homo sapiens
Source: miEAA, NPInter mature

microRNAs (47):
hsa-miR-3198, hsa-miR-181a-3p, hsa-miR-4254, hsa-miR-513a-3p, hsa-miR-888-3p, hsa-miR-4263, hsa-miR-4294, hsa-miR-1290, hsa-miR-374b-3p, hsa-miR-93-3p, hsa-miR-375-3p, hsa-miR-1228-3p, hsa-miR-4297, hsa-miR-4267, hsa-miR-92a-1-5p, hsa-miR-33a-3p, hsa-miR-26a-2-3p, hsa-miR-29a-3p, hsa-miR-624-3p, hsa-miR-3157-5p, hsa-miR-218-1-3p, hsa-miR-92b-3p, hsa-miR-1226-3p, hsa-miR-1976, hsa-miR-4289,
hsa-miR-3126-3p, hsa-miR-17-3p, hsa-miR-149-3p, hsa-miR-370-3p, hsa-miR-4309, hsa-miR-486-3p, hsa-miR-1248, hsa-miR-516a-3p, hsa-miR-493-3p, hsa-miR-217-5p, hsa-miR-770-5p, hsa-miR-562, hsa-miR-192-3p, hsa-miR-25-3p, hsa-miR-3171, hsa-miR-1825, hsa-miR-4269, hsa-miR-483-3p, hsa-miR-924, hsa-miR-599, hsa-miR-197-3p, hsa-miR-1909-3p

microRNA set: CKMT1B
